Organism: Bos taurus
Source: Gene Ontology annotations
Aspect: biological process
Evidence codes: IEA electronic annotation; ISS sequence or structural similarity

Genes annotated directly (2):
- TREM2 (triggering receptor expressed on myeloid cells 2): involved in, IEA
- APOE (apolipoprotein E): involved in, IEA; ISS

GO term: positive regulation of amyloid-beta clearance
Any process that activates or increases the frequency, rate or extent of amyloid-beta clearance.
Identifier: GO:1900223
Synonyms: positive regulation of beta-amyloid clearance; up regulation of beta-amyloid clearance; up-regulation of beta-amyloid clearance; upregulation of beta-amyloid clearance
Parent terms: is a positive regulation of multicellular organismal process; is a regulation of amyloid-beta clearance
Regulates: positively regulates amyloid-beta clearance
